Variola virus hypothetical protein (gene: B24R)
Homo sapiens, Enrichr library Virus-Host PPI P-HIPSTer 2020

Set type: human proteins that interact, or are predicted to interact, with a virus or viral protein
Resource: http://phipster.org/

Genes (127):
- KLHL31 (kelch like family member 31)
- ESR1 (estrogen receptor 1)
- KLHL25 (kelch like family member 25)
- PRKAA1 (protein kinase AMP-activated catalytic subunit alpha 1)
- TUBA4A (tubulin alpha 4a)
- EVL (Enah/Vasp-like)
- MKLN1 (muskelin 1)
- KBTBD2 (kelch repeat and BTB domain containing 2)
- VCPIP1 (valosin containing protein interacting protein 1)
- KLHL21 (kelch like family member 21)
- FBXO42 (F-box protein 42)
- RABEPK (Rab9 effector protein with kelch motifs)
- KLHL3 (kelch like family member 3)
- MSN (moesin)
- MAP4 (microtubule associated protein 4)
- YWHAQ (tyrosine 3-monooxygenase/tryptophan 5-monooxygenase activation protein theta)
- YWHAB (tyrosine 3-monooxygenase/tryptophan 5-monooxygenase activation protein beta)
- TUBB (tubulin beta class I)
- ITGA4 (integrin subunit alpha 4)
- MEX3C (mex-3 RNA binding family member C)
- HCFC1 (host cell factor C1)
- RAD23B (RAD23 nucleotide excision repair protein B)
- HCFC2 (host cell factor C2)
- YWHAE (tyrosine 3-monooxygenase/tryptophan 5-monooxygenase activation protein epsilon)
- SFN (stratifin)
- MDM2 (MDM2 proto-oncogene)
- FMNL1 (formin like 1)
- KLHDC3 (kelch domain containing 3)
- DTX3 (deltex E3 ubiquitin ligase 3)
- KLHL24 (kelch like family member 24)
- STAM (signal transducing adaptor molecule)
- LILRB2 (leukocyte immunoglobulin like receptor B2)
- KIR3DS1 (killer cell immunoglobulin like receptor, three Ig domains and short cytoplasmic tail 1)
- UBC (ubiquitin C)
- PFAS (phosphoribosylformylglycinamidine synthase)
- KLHL6 (kelch like family member 6)
- KLHDC10 (kelch domain containing 10)
- KBTBD8 (kelch repeat and BTB domain containing 8)
- KLHL2 (kelch like family member 2)
- KLHL17 (kelch like family member 17)
- YLPM1 (YLP motif containing 1)
- CSNK2A1 (casein kinase 2 alpha 1)
- UBD (ubiquitin like modifier D)
- KLHL5 (kelch like family member 5)
- VCAM1 (vascular cell adhesion molecule 1)
- SRPK2 (SRSF protein kinase 2)
- YWHAH (tyrosine 3-monooxygenase/tryptophan 5-monooxygenase activation protein eta)
- DAAM1 (dishevelled associated activator of morphogenesis 1)
- KLHL1 (kelch like family member 1)
- KBTBD3 (kelch repeat and BTB domain containing 3)
- KLHL36 (kelch like family member 36)
- KLHDC1 (kelch domain containing 1)
- STAT1 (signal transducer and activator of transcription 1)
- BAG3 (BAG cochaperone 3)
- TARS1 (threonyl-tRNA synthetase 1)
- NPM1 (nucleophosmin 1)
- EP300 (EP300 lysine acetyltransferase)
- PDE4D (phosphodiesterase 4D)
- KLHL29 (kelch like family member 29)
- ENC1 (ectodermal-neural cortex 1)
- KLHL32 (kelch like family member 32)
- KLHL7 (kelch like family member 7)
- KBTBD13 (kelch repeat and BTB domain containing 13)
- HLA-DMA (major histocompatibility complex, class II, DM alpha)
- KLHL30 (kelch like family member 30)
- KLHL27 (kelch like family member 27)
- KLHL42 (kelch like family member 42)
- ARHGEF4 (Rho guanine nucleotide exchange factor 4)
- KLHL26 (kelch like family member 26)
- B2M (beta-2-microglobulin)
- YWHAG (tyrosine 3-monooxygenase/tryptophan 5-monooxygenase activation protein gamma)
- HSPA5 (heat shock protein family A (Hsp70) member 5)
- KBTBD6 (kelch repeat and BTB domain containing 6)
- DIAPH1 (diaphanous related formin 1)
- ARRB2 (arrestin beta 2)
- FASLG (Fas ligand)
- CD8A (CD8 subunit alpha)
- MEGF8 (multiple EGF like domains 8)
- MIDN (midnolin)
- KLHL8 (kelch like family member 8)
- EGFR (epidermal growth factor receptor)
- ARHGEF11 (Rho guanine nucleotide exchange factor 11)
- KLHL15 (kelch like family member 15)
- SQSTM1 (sequestosome 1)
- KBTBD7 (kelch repeat and BTB domain containing 7)
- KLHL13 (kelch like family member 13)
- FBXO11 (F-box protein 11)
- SIRT1 (sirtuin 1)
- BRCA1 (BRCA1 DNA repair associated)
- KLHL18 (kelch like family member 18)
- KLHL40 (kelch like family member 40)
- STAT3 (signal transducer and activator of transcription 3)
- SRC (SRC proto-oncogene, non-receptor tyrosine kinase)
- RAPH1 (Ras association (RalGDS/AF-6) and pleckstrin homology domains 1)
- ATM (ATM serine/threonine kinase)
- KLHL12 (kelch like family member 12)
- KLHDC8A (kelch domain containing 8A)
- IVNS1ABP (influenza virus NS1A binding protein)
- MAP3K9 (mitogen-activated protein kinase kinase kinase 9)
- KLHL11 (kelch like family member 11)
- GAN (gigaxonin)
- VARS1 (valyl-tRNA synthetase 1)
- IGBP1 (immunoglobulin binding protein 1)
- KLHDC8B (kelch domain containing 8B)
- KLHL22 (kelch like family member 22)
- EZR (ezrin)
- KLHL38 (kelch like family member 38)
- KBTBD12 (kelch repeat and BTB domain containing 12)
- WASF1 (WASP family member 1)
- YWHAZ (tyrosine 3-monooxygenase/tryptophan 5-monooxygenase activation protein zeta)
- FN1 (fibronectin 1)
- KEAP1 (kelch like ECH associated protein 1)
- LZTR1 (leucine zipper like post translational regulator 1)
- KLHDC2 (kelch domain containing 2)
- CCIN (calicin)
- TUBA1A (tubulin alpha 1a)
- GRB2 (growth factor receptor bound protein 2)
- SUMO2 (small ubiquitin like modifier 2)
- KLHL4 (kelch like family member 4)
- KLHL33 (kelch like family member 33)
- KLHL14 (kelch like family member 14)
- KLHL41 (kelch like family member 41)
- KLHL20 (kelch like family member 20)
- KLHL9 (kelch like family member 9)
- TP53 (tumor protein p53)
- KLHL35 (kelch like family member 35)
- KLHL10 (kelch like family member 10)
